Regulator (lncRNA or gene): NMRAL2P (NmrA like redox sensor 2, pseudogene)
Species: Homo sapiens
Database: LncTarD

Positively regulated targets (3):
- CDH2 (cadherin 2): Gallbladder cancer, epithelial to mesenchymal transition(+); PMID 28245089
- TWIST1 (twist family bHLH transcription factor 1): Gallbladder cancer, epithelial to mesenchymal transition(+); PMID 28245089
- VIM (vimentin): Gallbladder cancer, epithelial to mesenchymal transition(+); PMID 28245089

Negatively regulated targets (2):
- CDH1 (cadherin 1): Gallbladder cancer, epithelial to mesenchymal transition(+); PMID 28245089
- ACOT7 (acyl-CoA thioesterase 7): Gastric cancer, DNA methylation, cancer progression(+);cell proliferation(-);cell migration(-);apoptosis process(+); PMID 32469171
